GO term: longitudinal side of cell surface
Species: Arabidopsis thaliana
Database: Gene Ontology annotations
Description: The side of the cell parallel to the zygotic axis.
Identifier: GO:0009930
Parent terms: is a cellular anatomical structure; part of cell surface
Aspect: cellular component
Evidence codes: IDA direct assay

Genes annotated directly (1):
- COB (COBRA-like extracellular glycosyl-phosphatidyl inositol-anchored protein family): located in, IDA PMID:7743935
